Relations of Homo sapiens ZFP69B in curated interaction databases, through Pathway Commons

ZFP69B interacts with ACOT1 (BioGRID) [PMID 33961781]; CNP (BioGRID) [PMID 33961781]; CORO1A (BioGRID) [PMID 33961781]; DBNL (BioGRID) [PMID 33961781]; HNRNPA2B1 (IntAct/BioGRID) [PMID 30021884]; HNRNPDL (IntAct/BioGRID) [PMID 30021884]; KCTD16 (BioGRID) [PMID 33961781]; KRT40 (IntAct/BioGRID) [PMID 25416956]; MCM2 (BioGRID) [PMID 25963833]; PRPF31 (IntAct/BioGRID) [PMID 32296183]; SMAD3 (BioGRID) [PMID 33961781]; UGT1A10 (BioGRID) [PMID 33961781]; ZRANB1 (BioGRID) [PMID 35944360].